Gene group: Dna polymerase zeta (DNAPOLZ)
Species: Drosophila melanogaster
Database: FlyBase gene groups
Identifier: FBgg0001212
Parent terms: subgroup of Dna polymerases (DNAPOL)

Members (4):
PolZ2, PolD3, PolZ1, PolD2
